TAL2 (TAL bHLH transcription factor 2)
Homo sapiens, ChEA3 tissue library, fibroblast

Content: genes co-expressed with the factor in samples of this tissue

Co-expressed genes (300):
WBP1LP6, EDN2, IZUMO1R, SMIM9, AMBP, KRT8P9, RP11-138H8.4, HSD17B1P1, SEPTIN4, RP1-91J24.1, NPIPB1P, BTNL10P, DEPP1, CYCSP55, AKR1C7P, PTPRO, AC010878.3, TMEM61, RP11-46H11.2, BTC, KRT8P13, GDF5, DCAF4L1, RP11-195E2.1, IDSP1,
RP11-154P18.2, XXBAC-BPG32J3.22, RP11-357K9.2, TCAF2P1, RP1-290F12.3, IL1RAPL1, CH507-236L23.2, CH507-338C24.2, PSG7, HTR2B, CCDC61, AF277315.13, HSFX2, COLQ, RP11-12J10.3, AMN, ACTBL2, ATP5MF-PTCD1, TOP3BP1, SLC40A1, CALHM6, C6orf52, PFN1P8, PIK3IP1, TRIM6-TRIM34,
FOXO3B, RP11-178L8.4, ARL15, DMRTA1, THAP12P9, LRRC77P, SPATA2P1, AC023491.2, CTAG2, PEX7, EAF2, SPMIP11, CTBP2P8, FHOD1, JAG2, ADAMTS13, ASAH1, ATE1OSP, AKR7A3, C17orf100, HSD11B1, TRAFD1, ZNF76, KRT3, ST8SIA4,
CKLF-CMTM1, PLEKHF1, MIR1199, RP11-613M10.9, RP11-145E5.5, UTS2, KRT4, PAQR3, COQ8A, SPNS1, NUDT10, GAS2, PNPLA5, UBE2FP3, NEURL1, MPV17L2, KRABD3, TPST1, INTS5, AFG2B, DNAJC11, KCTD13, SPINK13, PRDM11, UBLCP1,
RGS7, PCDHB10, MAP2K5, CRY1, MAGEA12, HS2ST1, MPP2, AC241585.1, AC006486.9, PKN3, CFAP57, MCIDAS, COLGALT2, RTP4, ARL4C, CCDC74B, CSAG1, MMEL1, ZNF596, POF1B, RNASEL, XXYLT1, GPR137, HSF4, SPATA2L,
AC005255.3, CPSF7, NUDT4B, NUDT4P2, UBTD2, DMBT1, PRCD, CASKIN2, TSACC, ATP6AP1, CYP19A1, KCND2, REEP6, IDI1, GANAB, SF3A1, PANX2, MCOLN1, AC112497.1, DRP2, ABHD4, RFNG, EDC3, PICK1, CHTF8,
C1orf216, DTX2P1, SLC44A3, CSAG4, SNCA, TMEM140, DEPTOR, BRD7P4, KLHDC3, SLC12A8, CTD-2318O12.1, PAGE2, GLI4, USP21, CDC37L1, F8A2, ACAA1, AMH, ULK1, NEURL4, IPO11, CDH24, RPS4XP16, NOTUM, RP11-669M2.2,
PIGQ, HEXIM2, COL9A2, AATF, TMEM123, MAGEC2, RP11-734J24.1, VENTXP5, FOXA2, COASY, RAD17, KATNB1, SIGLEC22P, TMEM161A, ZNF41, MAGEA3, KIT, CHST10, PPP1R26, RP11-87C12.2, RP11-655G22.2, RASSF10, NPIPB15, PSMD3, SDHAP2,
CD55, PTBP1, GIT1, RECQL4, SLC25A1P5, POLE, CADM4, CIMAP3, FTCDNL1, APH1A, CNTROB, HERC6, BCL2L11, SF1, CRKL, CELSR2, KLC2, ARHGAP24, EVX1, TMPRSS15, PYGO2, SARAF, ZNF718, CHTF18, FBRSL1,
SLC16A14, CLDND2, PTPRF, IP6K1, MAEA, BSG, ILF3, KCNK13, AL589743.1, CXCR4, C7orf57, PRPF19, ADIPOR1, PDIA3, COPE, MED24, CCDC85C, DDX11, COL4A6, MANBAL, DPH7, IHH, PI4KA, GSK3A, CAND2,
ST13, KHSRP, TEX14BP, PRRC2A, RPA1, RP11-693N9.2, RP11-40A7.2, PRRG1, ATXN2L, CCDC102A, KLHL25, APEH, HIRA, ZNF664, FLOT2, CCDC74A, KLHL14, KRT8, FGFR3, TRAPPC6A, TP53I13, GATA3, SSRP1, TMEM37, PAIP1,
PSMB10, SGTA, RYR1, PACC1, CDKN2A, CCDC116, EGFL7, ALG8, RP11-551L14.7, SF3B4, NKX6-1, SLC25A39, BORCS6, FN3KRP, UBA1, KIR2DL3, CTD-2514C3.1, DDOST, PNKP, PDXP, DDN, TMED10, CDH13, POLA2, PNRC2
